Organism: Rattus norvegicus
Source: miEAA, miRTarBase mature

microRNAs (1):
- rno-miR-29a-3p

microRNA set: Nfatc4
